Relations of Homo sapiens TRADD in curated interaction databases, through Pathway Commons

TRADD interacts with ACTG1 (IntAct) [PMID 14743216]; AFM (IntAct/BioGRID) [PMID 30561431]; AIFM1 (IntAct) [PMID 14743216]; AKR7A2 (IntAct/BioGRID) [PMID 30561431]; ANTXR1 (IntAct/BioGRID) [PMID 30561431]; APBB2 (BioGRID) [PMID 17567906]; APP (BioGRID) [PMID 35831314]; ATAD3A (IntAct) [PMID 14743216]; ATP1A1 (IntAct) [PMID 14743216]; ATP2A2 (IntAct) [PMID 14743216]; BCL10 (BioGRID/HPRD) [PMID 10400625]; BIRC2 (IntAct/BioGRID/HPRD) [PMID 8943045, 12887920, 30561431, 32968279]; BIRC3 (HPRD) [PMID 8943045, 12887920]; BPNT1 (IntAct/BioGRID) [PMID 28514442, 33961781]; C1QBP (IntAct) [PMID 14743216]; C1QTNF3 (IntAct/BioGRID) [PMID 30561431]; CAD (IntAct) [PMID 14743216]; CALM2 (IntAct) [PMID 14743216]; CASP8 (IntAct/BioGRID/HPRD) [PMID 12887920, 17047155, 18776134, 19524513, 29108854, 30561431]; CAV1 (BioGRID) [PMID 11112773]; CCAR2 (IntAct/BioGRID) [PMID 14743216, 30561431]; CDKN2A (BioGRID) [PMID 22561347]; CHPF (IntAct/BioGRID) [PMID 30561431]; CHST12 (IntAct/BioGRID) [PMID 30561431]; CHUK (BioGRID) [PMID 10980203].
TRADD interacts with CLTC (IntAct) [PMID 14743216]; CNTRL (HPRD) [PMID 10187805]; COASY (IntAct/BioGRID) [PMID 30561431]; CYBA (DIP) [PMID 19641494]; DAB2IP (BioGRID) [PMID 15310755]; DAPK1 (HPRD) [PMID 12911633]; DDR1 (BioGRID) [PMID 35831314]; DENND5A (IntAct/BioGRID) [PMID 30561431]; DNAJA1 (IntAct) [PMID 14743216]; DRG1 (IntAct) [PMID 30561431]; DUS3L (IntAct/BioGRID) [PMID 30561431]; EDAR (BioGRID) [PMID 11035039]; EEF1A2 (IntAct) [PMID 14743216]; EIF2AK2 (IntAct/BioGRID) [PMID 30021884]; EIF3C (IntAct/BioGRID) [PMID 30561431]; FADD (BIND/IntAct/DIP/BioGRID/HPRD) [PMID 8565075, 11112409, 12107169, 12796506, 12887920, 12911633 and 9 more]; FAS (BioGRID/HPRD) [PMID 9427646, 11035039]; G3BP1 (IntAct/BioGRID) [PMID 30561431]; H2AP (BioGRID) [PMID 33961781]; HAPLN3 (IntAct/BioGRID) [PMID 30561431]; HERC4 (IntAct/BioGRID) [PMID 30561431]; HIPK2 (BioGRID/HPRD) [PMID 11032752]; HNRNPCL2 (IntAct/BioGRID) [PMID 30561431]; HNRNPH1 (BioGRID) [PMID 26760575]; HSP90AA1 (IntAct) [PMID 14743216].
TRADD interacts with HSP90AB1 (IntAct) [PMID 14743216]; HSPA1L (IntAct) [PMID 14743216]; HSPA8 (IntAct) [PMID 14743216]; IFIT3 (BioGRID) [PMID 21813773]; IKBKB (DIP) [PMID 18198944]; IKBKG (IntAct/BioGRID) [PMID 30561431]; IPO7 (IntAct) [PMID 14743216]; IPO8 (IntAct) [PMID 14743216]; ITGB4 (BioGRID) [PMID 35831314]; KLKB1 (IntAct/BioGRID) [PMID 30561431]; KPNB1 (IntAct) [PMID 14743216]; KRT14 (BIND/IntAct/HPRD) [PMID 11684708]; KRT18 (BIND/IntAct/BioGRID/HPRD) [PMID 11684708]; KRT8 (IntAct) [PMID 11684708]; LGALS3BP (IntAct) [PMID 14743216]; LILRA2 (HPRD) [PMID 12887920]; LRRK2 (IntAct/BioGRID) [PMID 19176810]; MAD2L2 (IntAct/BioGRID) [PMID 29656893]; MAP3K7 (BioGRID) [PMID 35831314]; MCCC1 (BioGRID) [PMID 27629939]; MINDY3 (IntAct/BioGRID) [PMID 30561431]; NAP1L1 (IntAct) [PMID 14743216]; NEDD1 (IntAct/BioGRID) [PMID 26496610]; NGFR (BIND/BioGRID/HPRD) [PMID 12604596]; NLGN1 (IntAct/BioGRID) [PMID 30561431].
TRADD interacts with NOL6 (IntAct/BioGRID) [PMID 30561431]; NUP85 (IntAct/BioGRID) [PMID 30561431]; OGN (IntAct/BioGRID) [PMID 30561431]; OPTN (BioGRID) [PMID 17702576]; PCOLCE2 (IntAct/BioGRID) [PMID 30561431]; PCSK5 (IntAct/BioGRID) [PMID 30561431]; PDLIM7 (BioGRID) [PMID 19379743]; PDPN (IntAct/BioGRID) [PMID 30561431]; PKN2 (IntAct/BioGRID) [PMID 30561431]; PLOD1 (IntAct/BioGRID) [PMID 30561431]; POLR1A (IntAct/BioGRID) [PMID 30561431]; PPP2R1A (IntAct/BioGRID/HPRD) [PMID 17540176]; PPP2R2B (BioGRID) [PMID 33961781]; PRKDC (IntAct) [PMID 14743216]; PRPF4 (IntAct/BioGRID) [PMID 30561431]; RANBP2 (IntAct/BioGRID) [PMID 30561431]; RBCK1 (DIP) [PMID 23955153]; RBP4 (IntAct) [PMID 30561431]; RCC2 (IntAct/BioGRID) [PMID 30561431]; RCN2 (IntAct) [PMID 14743216]; RFC3 (IntAct/BioGRID) [PMID 30561431]; RFK (DIP/BioGRID) [PMID 19641494]; RIGI (BioGRID) [PMID 32513696]; RIPK1 (IntAct/DIP/BioGRID/HPRD) [PMID 8612133, 12887920, 16603398, 21724995, 23429285, 23955153 and 3 more]; RNF115 (IntAct/BioGRID) [PMID 30561431].
TRADD interacts with RNF31 (DIP) [PMID 23955153]; RNMT (BioGRID) [PMID 35831314]; RPS16 (IntAct) [PMID 14743216]; RPS27 (IntAct) [PMID 14743216]; RPS3 (IntAct) [PMID 14743216]; RRP9 (IntAct/BioGRID) [PMID 30561431]; RXRA (BioGRID) [PMID 35831314]; S100A6 (BioGRID) [PMID 33961781]; S1PR2 (IntAct/BioGRID) [PMID 30561431]; SH3KBP1 (BioGRID) [PMID 15707590]; SHARPIN (DIP) [PMID 23955153]; SLC25A3 (IntAct) [PMID 14743216]; SLC25A5 (IntAct) [PMID 14743216]; SLC25A6 (IntAct) [PMID 14743216]; SPATA2 (BioGRID) [PMID 27307491]; SRP19 (IntAct/BioGRID) [PMID 30561431]; STAT1 (BioGRID/HPRD) [PMID 10848577]; TENM3 (IntAct/BioGRID) [PMID 30561431]; THAP4 (IntAct/BioGRID) [PMID 30561431]; THOC2 (IntAct/BioGRID) [PMID 30561431]; TMC8 (BioGRID) [PMID 23429285]; TNF (IntAct/DIP/BioGRID) [PMID 12753742, 12887920, 15485837, 16603398, 20005846, 21822306 and 10 more]; TNFAIP3 (IntAct/BioGRID) [PMID 30561431]; TNFRSF10A (BioGRID/HPRD) [PMID 9430227]; TNFRSF10B (BioGRID/HPRD) [PMID 9430227].
TRADD interacts with TNFRSF1A (BIND/IntAct/DIP/BioGRID/HPRD) [PMID 7758105, 8565075, 8612133, 8621670, 8791485, 8943045 and 37 more]; TNFRSF1B (BioGRID) [PMID 19287455, 36185580]; TNFRSF21 (IntAct/BioGRID/HPRD) [PMID 9714541, 24374337]; TNFRSF25 (BioGRID/HPRD) [PMID 8934525, 21421854]; TNIP1 (IntAct/BioGRID) [PMID 30561431]; TOMM70 (BioGRID) [PMID 20628368]; TRAF1 (IntAct/BioGRID/HPRD) [PMID 8565075, 19287455]; TRAF2 (BIND/IntAct/DIP/BioGRID/HPRD) [PMID 8565075, 8702708, 9020361, 10892748, 10911999, 11112773 and 14 more]; TRAF3 (IntAct/BioGRID/HPRD) [PMID 8565075, 30561431]; TRAF6 (BioGRID) [PMID 24758719]; TRIP12 (BioGRID) [PMID 22561347]; TRPC4AP (BioGRID/HPRD) [PMID 14585990]; TUBA3C (IntAct) [PMID 14743216]; TUBA3D (IntAct) [PMID 14743216]; TUBB (IntAct) [PMID 14743216]; TUBB4A (IntAct) [PMID 14743216]; UBB (IntAct) [PMID 14743216]; UBE2V2 (IntAct/BioGRID) [PMID 30561431]; UEVLD (IntAct/BioGRID) [PMID 30561431]; ULK3 (IntAct/BioGRID) [PMID 30561431]; USP2 (BioGRID) [PMID 22179575]; VIM (IntAct) [PMID 14743216]; XPO1 (BioGRID) [PMID 26673895]; ZMYND11 (BioGRID) [PMID 19379743].
TRADD is in a complex with BIRC2 (CORUM) [PMID 8943045]; BIRC3 (CORUM) [PMID 20005846]; CHUK (CORUM) [PMID 20005846]; FADD (CORUM) [PMID 12796506, 16537970]; IKBKB (CORUM) [PMID 20005846]; IKBKG (CORUM) [PMID 20005846]; MAP3K7 (CORUM) [PMID 20005846]; RBCK1 (CORUM) [PMID 20005846]; RIPK1 (CORUM) [PMID 8612133, 16537970, 20005846]; RNF31 (CORUM) [PMID 20005846]; TAB1 (CORUM) [PMID 20005846]; TAB2 (CORUM) [PMID 20005846]; TNF (CORUM) [PMID 8612133, 20005846]; TNFRSF1A (CORUM) [PMID 8612133, 8943045, 16537970, 20005846]; TNIP1 (CORUM) [PMID 20005846]; TRAF2 (CORUM) [PMID 8612133, 8943045, 12796506, 16537970, 20005846].